Organism: Xenopus tropicalis
Source: Alliance of Genome Resources disease annotations
Evidence codes: IEA electronic annotation

Associated genes (16):
- epo (erythropoietin): implicated via orthology, IEA based on EPO (Hsa), epoa (Dre)
- flvcr1 (FLVCR choline and heme transporter 1): implicated via orthology, IEA based on Flvcr1 (Mmu)
- gh2 (growth hormone 2): implicated via orthology, IEA based on GH1 (Hsa)
- heatr3 (HEAT repeat containing 3): implicated via orthology, IEA based on HEATR3 (Hsa), SYO1 (Sce)
- LOC101734132 (Krueppel-like factor 1): marker via orthology, IEA based on KLF1 (Hsa)
- rbm6 (RNA binding motif protein 6): implicated via orthology, IEA based on RPS20 (Sce)
- rpl11 (ribosomal protein L11): implicated via orthology, IEA based on rpl11 (Dre)
- rpl18 (ribosomal protein L18): implicated via orthology, IEA based on rpl18 (Dre)
- rpl35a (ribosomal protein L35a): implicated via orthology, IEA based on RPL33A (Sce)
- rpl5 (ribosomal protein L5): implicated via orthology, IEA based on rpl5a (Dre)
- rpl8 (ribosomal protein L8): implicated via orthology, IEA based on RPL2A (Sce), RPL2B (Sce)
- rps17 (ribosomal protein S17): implicated via orthology, IEA based on zgc:114188 (Dre)
- rps19 (ribosomal protein S19): implicated via orthology, IEA based on RPS19 (Hsa), rps19 (Dre)
- rps24 (ribosomal protein S24): implicated via orthology, IEA based on rps24 (Dre)
- rps26 (ribosomal protein S26): implicated via orthology, IEA based on RpS26 (Dme)
- rpsa (ribosomal protein SA): implicated via orthology, IEA based on Rpsa (Mmu)

Further genes annotated to more specific terms (11):
- rpl15 (ribosomal protein L15)
- rpl26l1 (ribosomal protein L26 like 1)
- rpl27 (ribosomal protein L27)
- rpl35 (ribosomal protein L35)
- rps10 (ribosomal protein S10)
- rps15a (ribosomal protein S15a)
- rps27 (ribosomal protein S27)
- rps28 (ribosomal protein S28)
- rps29 (ribosomal protein S29)
- rps7 (ribosomal protein S7)
- tsr2 (TSR2, 20S rRNA accumulation, homolog)

Disease: Diamond-Blackfan anemia
A pure red-cell aplasia that is characterized by anemia (low red blood cell counts) with decreased erythroid progenitors in the bone marrow and has material basis insufficient levels of red blood cells due to bone marrow dysfunction.
Identifier: DOID:1339
Synonyms: Aase syndrome; BDS; Blackfan Diamond disease; Blackfan Diamond syndrome; chronic congenital agenerative anemia; chronic congenital aregenerative anemia
Parent terms: is a pure red-cell aplasia
Child terms with annotated genes: Diamond-Blackfan anemia 7 (1); Diamond-Blackfan anemia 6 (1); Diamond-Blackfan anemia 17 (1); Diamond-Blackfan anemia 8 (1); Diamond-Blackfan anemia 12 (1); Diamond-Blackfan anemia 5 (1); Diamond-Blackfan anemia 9 (1); Diamond-Blackfan anemia 19 (1); Diamond-Blackfan anemia 3 (1); Diamond-Blackfan anemia 10 (1); Diamond-Blackfan anemia 13 (1); Diamond-Blackfan anemia 4 (1); Diamond-Blackfan anemia 20 (1); Diamond-Blackfan anemia 11 (1); Diamond-Blackfan anemia 16 (1); Diamond-Blackfan anemia 15 with mandibulofacial dysostosis (1); Diamond-Blackfan anemia 1 (1); Diamond-Blackfan anemia 18 (1); Diamond-Blackfan anemia 14 with mandibulofacial dysostosis (1)
